ZBTB14 (zinc finger and BTB domain containing 14) (part 4 of 4)
Homo sapiens, GTRD 20.06

Method: at least one ChIP-seq meta-cluster of the factor in the promoter, -1000 to +100 bp from the transcription start site

Bound genes, continued:
REPIN1, REPS1, RER1, RERE, RESF1, REST, RET, RETREG1, RETREG2, RETREG3, REV1, REV3L, REX1BD, REXO4, RF02164, RFC2, RFC3, RFC4, RFC5, RFESD, RFFL, RFK, RFNG, RFTN1, RFX1,
RFX2, RFX3, RFX4, RFX5, RFX5-AS1, RFX7, RFXAP, RGCC, RGL1, RGL2, RGMA, RGMB, RGMB-AS1, RGS12, RGS19, RGS2, RGS20, RGS6, RGS7, RGS9, RGS9BP, RHBDD1, RHBDD2, RHBDD3, RHBDF1,
RHBDF2, RHBDL3, RHCE, RHEB, RHOA, RHOBTB1, RHOBTB2, RHOBTB3, RHOF, RHOQ, RHOT1, RHOT2, RHOXF1P1, RHPN1, RHPN1-AS1, RHPN2, RIBC1, RIC1, RIC3, RIC3-DT, RIC8A, RIC8B, RICTOR, RIF1, RILP,
RILPL1, RIMKLB, RIMS1, RIMS2, RIMS4, RIN3, RIOX2, RIPK2, RIPK4, RIPOR1, RIPOR2, RIPPLY2, RITA1, RLF, RLIG1, RMC1, RMDN2, RMDN3, RMND5B, RMP64, RMRP, RN7SL1, RN7SL521P, RN7SL525P, RNA5SP155,
RNASE11, RNASE4, RNASEH2A, RNASEH2B, RNASEH2C, RNASET2, RND3, RNF103, RNF103-CHMP3, RNF11, RNF113A, RNF115, RNF123, RNF126, RNF130, RNF135, RNF138, RNF139-DT, RNF14, RNF141, RNF144A, RNF144B, RNF145, RNF146, RNF149,
RNF150, RNF152, RNF157, RNF157-AS1, RNF166, RNF167, RNF168, RNF170, RNF180, RNF182, RNF187, RNF19A, RNF19B, RNF2, RNF208, RNF213, RNF213-AS1, RNF214, RNF215, RNF216, RNF217, RNF220, RNF227, RNF24, RNF32,
RNF32-DT, RNF34, RNF38, RNF4, RNF40, RNF44, RNFT1, RNFT1-DT, RNFT2, RNH1, RNMT, RNPEP, RNPEPL1, RNPS1, RNU1-6P, RNU12, RNU2-17P, RNU6-1, RNU6-2, RNU6-8, RNU6-9, RNU6-92P, RNU6ATAC, RNU7-27P, RNVU1-2A,
RO60, ROBO1, ROBO2, ROBO3, ROCK1, ROCK2, ROGDI, ROM1, ROMO1, ROPN1L, ROR1, ROR2, RORA, RORA-AS1, RP9, RP9P, RPA1, RPA2, RPAIN, RPAP2, RPAP3, RPF2, RPIA, RPL10, RPL13A,
RPL14, RPL15, RPL21, RPL21P122, RPL22L1, RPL23AP5, RPL23AP7, RPL23AP79, RPL23AP82, RPL26, RPL26L1, RPL26L1-AS1, RPL27, RPL3, RPL31, RPL35, RPL36, RPL37, RPL37A, RPL37A-DT, RPL6, RPLP0, RPLP2, RPN1, RPN2,
RPP21, RPP25L, RPP38-DT, RPP40, RPPH1, RPRD2, RPS15, RPS17, RPS19, RPS2, RPS21, RPS21-DT, RPS29, RPS3, RPS4X, RPS4XP16, RPS5, RPS6KA1, RPS6KA2, RPS6KA3, RPS6KA4, RPS6KA5, RPS6KB2, RPS6KL1, RPS8,
RPUSD1, RRAGC, RRAGC-DT, RRAGD, RRAS, RRAS2, RRBP1, RREB1, RRM2, RRM2B, RRN3P1, RRP1, RRP12, RRP1B, RRP36, RRP7A, RRP7BP, RRP8, RRS1-DT, RSAD1, RSAD2, RSBN1, RSBN1L, RSPH1, RSPH1-DT,
RSPH14, RSPH3, RSPO1, RSPO2, RSPO3, RSPO4, RSPRY1, RSRP1, RTEL1, RTF2, RTKN, RTKN2, RTL10, RTL5, RTL6, RTL8A, RTN1, RTN3, RTN4, RTN4IP1, RTN4R, RTN4RL2, RUBCN, RUBCNL, RUFY1,
RUFY3, RUNDC1, RUNDC3B, RUNX1T1, RUNX2, RUNX3, RUSC1, RUSC1-AS1, RUSC2, RWDD1, RWDD2A, RWDD4, RXRA, RXYLT1, RYK, RYR3, RYR3-DT, S100A10, S100A11, S100PBP, S1PR2, S1PR5, SAC3D1, SACK1B, SACK1G,
SACM1L, SAE1, SAFB, SAFB2, SALL1, SAMD10, SAMD11, SAMD14, SAMD15, SAMD3, SAMD4A, SAMD4B, SAMD5, SAMHD1, SAMM50, SANBR, SAP130, SAP30, SAP30-DT, SAP30L, SAP30L-AS1, SAR1A, SARAF, SARM1, SATB1,
SATB2, SATB2-AS1, SAV1, SAXO1, SAXO2, SAXO5, SAYSD1, SBDS, SBDSP1, SBF1, SBF2, SBF2-AS1, SBK1, SBNO1, SC5D, SCAF1, SCAF11, SCAF4, SCAF8, SCAI, SCAMP1, SCAMP1-AS1, SCAMP4, SCAMP5, SCAND1,
SCAND3, SCAND3-AS1, SCAP, SCAPER, SCARA3, SCARB1, SCARB2, SCARF2, SCARNA13, SCARNA17, SCARNA2, SCD, SCD5, SCIN, SCLY, SCMH1, SCMH1-DT, SCML1, SCML2, SCN1B, SCN3B, SCN4B, SCN5A, SCN8A, SCN9A,
SCO1, SCO2, SCP2, SCRIB, SCRN3, SCUBE1, SCUBE2, SCUBE3, SDAD1P1, SDC1, SDC2, SDC4, SDCBP, SDF2L1, SDF4, SDHA, SDHAF1, SDHAF2, SDHAF3, SDHAP1, SDHAP2, SDHAP3, SDHAP4, SDK1, SDK2,
SDR39U1, SEC13, SEC14L1, SEC16A, SEC1P, SEC22A, SEC22C, SEC23B, SEC24A, SEC24B, SEC24B-AS1, SEC24D, SEC31A, SEC61A1, SEC61A2, SEC62, SEC63, SECISBP2, SEH1L, SEL1L2, SELENOF, SELENOO, SELENOOLP, SELENOS, SELENOW,
SEMA3C, SEMA3D, SEMA3F, SEMA4B, SEMA4C, SEMA4D, SEMA4F, SEMA5B, SEMA6A, SEMA6A-AS2, SEMA6C, SEMA6D, SEMA7A, SENP3, SENP5, SENP6, SENP8, SEPHS1, SEPHS1P6, SEPTIN1, SEPTIN10, SEPTIN11, SEPTIN2, SEPTIN3, SEPTIN4,
SEPTIN5, SEPTIN7P13, SEPTIN7P2, SEPTIN7P9, SEPTIN8, SEPTIN9, SERBP1, SERF2, SERGEF, SERINC1, SERINC2, SERINC5, SERP1, SERP2, SERPINB1, SERPINB6, SERPINE2, SERTAD2, SERTAD3, SERTAD3-AS1, SERTAD4, SERTM1, SESN1, SESTD1, SET,
SETBP1, SETBP1-DT, SETD1B, SETD2, SETD4, SETD5, SETD6, SETD9, SETDB2, SETMAR, SEZ6, SEZ6L, SEZ6L2, SF1, SF3A1, SF3A2, SF3B1, SF3B2, SFI1, SFMBT1, SFMBT2, SFR1, SFRP1, SFSWAP, SFT2D2,
SFTPC, SFXN1, SFXN2, SFXN4, SFXN5, SGCB, SGF29, SGK1, SGK3, SGMS1, SGMS2, SGO2, SGPL1, SGPP1, SGSH, SGSM1, SGSM2, SH2B1, SH2D3C, SH2D4A, SH2D5, SH2D6, SH2D7, SH3BGRL2, SH3BGRL3,
SH3BP2, SH3BP4, SH3BP5, SH3GL1, SH3GL2, SH3GL3, SH3GLB1, SH3KBP1, SH3PXD2A, SH3PXD2B, SH3RF1, SH3RF3, SH3YL1, SHANK2, SHARPIN, SHB, SHC1, SHC2, SHC4, SHH, SHISA2, SHISA3, SHISA5, SHISA8, SHISAL2B,
SHKBP1, SHLD2, SHMT1, SHPRH, SHQ1, SHROOM1, SHROOM3, SHTN1, SIAH1, SIDT1, SIDT2, SIGMAR1, SIK2, SIL1, SIM1, SIM2, SIMC1, SIN3A, SINHCAF, SIPA1, SIPA1L1, SIPA1L3, SIRAL2, SIRPA, SIRT1,
SIRT2, SIRT5, SIRT6, SIRT7, SIVA1, SIX1, SIX2, SIX4, SIX5, SKA3, SKI, SKIC2, SKIC8, SKIDA1, SKIL, SKOR1, SKP1, SKP2, SLAIN1, SLAIN2, SLBP, SLC10A3, SLC10A4, SLC10A7, SLC11A2,
SLC12A2, SLC12A2-DT, SLC12A4, SLC12A6, SLC12A7, SLC12A9, SLC12A9-AS1, SLC15A4, SLC16A1, SLC16A10, SLC16A11, SLC16A12, SLC16A14, SLC16A2, SLC16A6, SLC16A7, SLC16A9, SLC19A1, SLC1A1, SLC1A2, SLC1A4, SLC1A6, SLC20A1, SLC20A2, SLC22A15,
SLC22A17, SLC22A23, SLC22A31, SLC22A4, SLC22A5, SLC23A2, SLC24A1, SLC24A3, SLC24A4, SLC25A1, SLC25A10, SLC25A11, SLC25A12, SLC25A13, SLC25A15, SLC25A16, SLC25A19, SLC25A21, SLC25A22, SLC25A23, SLC25A24, SLC25A25, SLC25A28, SLC25A29, SLC25A3,
SLC25A30, SLC25A32, SLC25A33, SLC25A36, SLC25A37, SLC25A39, SLC25A4, SLC25A40, SLC25A42, SLC25A48, SLC25A5, SLC25A5-AS1, SLC25A51, SLC25A6, SLC26A11, SLC26A2, SLC26A5, SLC26A6, SLC27A1, SLC27A2, SLC27A3, SLC27A4, SLC27A6, SLC29A1, SLC29A2,
SLC2A11, SLC2A13, SLC2A4RG, SLC2A6, SLC2A8, SLC30A1, SLC30A10, SLC30A3, SLC30A4, SLC30A5, SLC30A7, SLC31A1, SLC31A2, SLC32A1, SLC33A2, SLC35A1, SLC35A3, SLC35A4, SLC35A5, SLC35B2, SLC35B4, SLC35C1, SLC35D1, SLC35D2, SLC35D3,
SLC35E1, SLC35E2B, SLC35E3, SLC35E4, SLC35F1, SLC35F2, SLC35F3, SLC35F5, SLC35F6, SLC35G1, SLC35G2, SLC36A4, SLC37A1, SLC37A4, SLC38A2, SLC38A2-AS1, SLC38A4, SLC38A4-AS1, SLC38A9, SLC39A1, SLC39A13, SLC39A14, SLC39A6, SLC39A8, SLC3A2,
SLC40A1, SLC41A1, SLC41A2, SLC41A3, SLC41A3-AS1, SLC43A1, SLC43A2, SLC44A1, SLC44A3, SLC44A3-AS1, SLC46A1, SLC47A1, SLC49A4, SLC4A11, SLC4A2, SLC4A3, SLC4A4, SLC4A7, SLC50A1, SLC52A2, SLC5A3, SLC5A4-AS1, SLC5A6, SLC60A1, SLC66A1,
SLC66A2, SLC66A3, SLC67A2, SLC68A1, SLC6A1, SLC6A11, SLC6A12, SLC6A15, SLC6A2, SLC6A6, SLC71A1, SLC71A2, SLC75A1, SLC7A1, SLC7A2, SLC7A5, SLC7A5P1, SLC7A6, SLC7A6OS, SLC8A1, SLC9A2, SLC9A3-OT1, SLC9A5, SLC9A6, SLC9A7,
SLC9A8, SLC9B1, SLC9B2, SLCO3A1, SLCO4A1, SLCO5A1, SLCO5A1-AS1, SLF2, SLIT1, SLIT2, SLIT3, SLITRK5, SLK, SLMAP, SLTM, SLX4, SLX9, SMAD1, SMAD3, SMAD4, SMAD5, SMAD6, SMAD7, SMAD9, SMAGP,
SMAP1, SMARCA2, SMARCA4, SMARCAD1, SMARCAD1-DT, SMARCB1, SMARCC1, SMARCC2, SMARCD2, SMARCD3, SMARCE1, SMC1A, SMC3, SMC5, SMCHD1, SMCO4, SMCR8, SMDT1, SMG1, SMG1P1, SMG1P3, SMG1P5, SMG6, SMG7, SMG9,
SMIM10L2A, SMIM13, SMIM14, SMIM14-DT, SMIM19, SMIM2-AS1, SMIM29, SMIM30, SMIM32, SMIM43, SMIM7, SMKR1, SMO, SMOC2, SMPD1, SMPD2, SMPD4, SMPD4BP, SMS, SMTNL2, SMUG1, SMURF1, SMURF2, SMYD2, SMYD3,
SMYD4, SMYD5, SNAI1, SNAI2, SNAI3, SNAI3-AS1, SNAP23, SNAP25-AS1, SNAP29, SNAP47, SNAP91, SNAPC1, SNAPC2, SNAPC3, SNAPC4, SNAPIN, SNCAIP, SNCB, SND1, SNED1, SNF8, SNHG10, SNHG11, SNHG12, SNHG15,
SNHG16, SNHG19, SNHG28, SNHG31, SNHG32, SNHG33, SNHG4, SNHG5, SNHG7, SNN, SNORA16A, SNORA26, SNORA48, SNORA78, SNORA80B, SNORD12C, SNORD15A, SNORD1C, SNORD43, SNORD46, SNORD48, SNORD55, SNORD60, SNRK, SNRNP25,
SNRNP70, SNRPA, SNRPA1, SNRPA1-DT, SNRPD1, SNRPD3, SNRPG, SNTB1, SNTB2, SNTG2, SNTG2-AS1, SNU13, SNUPN, SNX10, SNX10-AS1, SNX11, SNX12, SNX13, SNX17, SNX18, SNX19, SNX2, SNX22, SNX24, SNX25,
SNX27, SNX3, SNX30, SNX30-DT, SNX33, SNX6, SNX7, SNX8, SNX9, SOAT1, SOBP, SOCS2, SOCS2-AS1, SOCS3, SOCS3-DT, SOCS4, SOCS5, SOCS6, SOCS7, SOD1, SOD2, SON, SORBS1, SORBS3, SORCS1,
SORCS2, SORCS3, SORL1, SORT1, SOS1, SOS2, SOWAHA, SOWAHC, SOX12, SOX13, SOX21, SOX21-AS1, SOX30, SOX7, SOX8, SOX9, SOX9-AS1, SP1, SP3, SP4, SP5, SP8, SP9, SPACA6, SPACA9,
SPAG1, SPAG16, SPAG4, SPAG5, SPAG9, SPART, SPART-AS1, SPAST, SPATA1, SPATA13, SPATA18, SPATA20, SPATA2L, SPATA33, SPATA6, SPATA6L, SPATA7, SPATS2, SPCS1, SPCS3, SPCS3-AS1, SPECC1, SPECC1-DT, SPECC1L, SPECC1L-ADORA2A,
SPEN, SPEN-AS1, SPESP1, SPG21, SPHK1, SPHK2, SPICE1, SPIDR, SPIN1, SPINDOC, SPINT1, SPINT2, SPIRE1, SPIRE2, SPOCK1, SPOCK3, SPON1, SPOP, SPOPL, SPOUT1, SPPL2B, SPPL3, SPRED1, SPRED2, SPRING1,
SPRTN, SPRY1, SPRY2, SPRY4, SPRYD3, SPRYD4, SPRYD7, SPSB1, SPSB3, SPSB4, SPTAN1, SPTB, SPTBN1, SPTBN4, SPTSSA, SPTY2D1, SPX, SQLE, SQLE-DT, SQSTM1, SRC, SRCAP, SRCAP-AS1, SRCIN1, SRD5A1,
SRD5A3, SRD5A3-AS1, SREBF1, SREBF2, SREK1, SRF, SRGAP1, SRGAP2B, SRGAP3, SRI, SRM, SRPK1, SRPK2, SRPRA, SRR, SRRD, SRRM1, SRRM3, SRRM5, SRRT, SRSF1, SRSF10, SRSF11, SRSF2, SRSF3,
SRSF4, SRSF5, SRSF6, SRSF7, SRSF9, SS18, SS18L2, SSB, SSBP1, SSBP2, SSBP3, SSBP4, SSC4D, SSH1, SSH2, SSH3, SSNA1, SSPN, SSR4, SSR4P1, SSRP1, SSTR2, SSU72, SSU72-AS1, SSX2IP,
ST13, ST20-MTHFS, ST3GAL1, ST3GAL2, ST3GAL3, ST3GAL4, ST3GAL5, ST3GAL6, ST6GAL1, ST6GAL2, ST6GALNAC2, ST6GALNAC3, ST6GALNAC4, ST6GALNAC5, ST6GALNAC6, ST7L, ST8SIA1, ST8SIA2, ST8SIA4, ST8SIA6, STAC, STAG1, STAG1-DT, STAG2, STAG3,
STAG3L5P, STAM2, STAP2, STARD13, STARD3, STARD3NL, STARD5, STARD6, STARD7, STARD9, STAT1, STAT5B, STAU2, STC2, STEAP1, STEAP2, STEAP2-AS1, STIL, STIM1, STIM2, STIM2-AS1, STIMATE, STIMATE-MUSTN1, STK10, STK11,
STK17A, STK17B, STK24, STK25, STK32C, STK35, STK38, STK38L, STK4, STK4-DT, STKLD1, STMN1, STMN3, STMND1, STMP1, STOML1, STON2, STOX1, STOX2, STRADA, STRADB, STRBP, STRN, STRN4, STT3A,
STT3A-AS1, STT3B, STUB1, STUB1-DT, STX10, STX11, STX12, STX16, STX16-NPEPL1, STX18, STX18-AS1, STX2, STX3, STX4, STXBP1, STXBP5, STXBP5-AS1, STXBP5L, STXBP6, SUB1, SUCLG2-DT, SUCO, SUGP1, SUGP2, SUGT1,
SUGT1-DT, SUGT1P3, SUGT1P4-STRA6LP, SUGT1P4-STRA6LP-CCDC180, SULF2, SULT4A1, SUMO2, SUMO3, SUN1, SUPT3H, SUPT4H1, SURF1, SURF2, SURF4, SUSD4, SUSD5, SUV39H2, SUZ12, SV2B, SV2C, SVBP, SVEP1, SVIL, SVIL-AS1, SVOP,
SVOPL, SYAP1, SYBU, SYCE2, SYCE3, SYCP2, SYCP2L, SYDE1, SYDE2, SYK, SYMPK, SYN1, SYN2, SYN3, SYNC, SYNCRIP, SYNDIG1L, SYNE1, SYNE2, SYNE3-AS1, SYNE4, SYNGAP1, SYNGR1, SYNGR2, SYNGR3,
SYNGR4, SYNJ2, SYNM, SYNRG, SYP, SYPL1, SYPL2, SYT12, SYT14, SYT17, SYT2, SYT5, SYT6, SYT7, SYT9, SYTL2, SYVN1, SZRD1, TAB1, TAB2, TAC1, TACC1, TACC2, TACC3, TACO1,
TADA1, TADA2A, TADA2B, TADA3, TAF10, TAF12, TAF1B, TAF4, TAF4B, TAF5L, TAF6L, TAF8, TAF9, TAFA2, TAFA4, TAFAZZIN, TAGAP-AS1, TALDO1, TAMM41, TANC1, TANGO2, TANGO6, TAOK1, TAOK2, TAOK3,
TAP1, TAPT1, TAPT1-AS1, TARDBP, TARID, TARS3, TASOR, TASOR2, TATDN1, TATDN2, TATDN3, TAX1BP3, TBC1D10A, TBC1D10B, TBC1D12, TBC1D13, TBC1D14, TBC1D15, TBC1D16, TBC1D20, TBC1D22A, TBC1D24, TBC1D2B, TBC1D30, TBC1D32,
TBC1D4, TBC1D5, TBC1D8, TBC1D8-AS1, TBC1D9B, TBCA, TBCB, TBCC, TBCCD1, TBCD, TBK1, TBL1XR1, TBL2, TBL3, TBPL1, TBX18, TBX2, TBX20, TBX3, TBX6, TBXAS1, TBXT, TC2N, TCAIM, TCEA1,
TCEA2, TCEANC, TCEANC2, TCERG1, TCF12, TCF19, TCF25, TCF4, TCF7, TCF7L1, TCF7L2, TCHP, TCOF1, TCP11L1, TCP11L2, TCTA, TDH, TDH-AS1, TDP1, TDP2, TDRD3, TDRD7, TEAD1, TEAD2, TEAD3,
TEAD4, TECPR1, TECR, TEDC1, TEDC2, TEDC2-AS1, TEF, TELO2, TENM3, TENM4, TENT4A, TENT4B, TENT5A, TENT5C-DT, TERF2, TES, TESC, TESK1, TESK2, TET2, TET3, TEX10, TEX2, TEX22, TEX261,
TEX264, TEX30, TEX38, TEX9, TFAP2A, TFAP2C, TFAP4, TFCP2L1, TFDP1, TFDP2, TFEB, TFG, TFPI2, TFRC, TGDS, TGFA, TGFB1I1, TGFB2, TGFBR1, TGFBR2, TGFBR3, TGFBR3L, TGFBRAP1, TGIF1, TGIF2,
TGIF2-RAB5IF, TGOLN2, TGS1, THADA, THAP1, THAP12, THAP3, THAP4, THAP7, THAP7-AS1, THAP8, THAP9, THAP9-AS1, THBS1, THBS3, THBS3-AS1, THEM4, THEM6, THNSL1, THNSL2, THOC1, THOC6, THOC7, THOP1, THRA,
THRAP3, THRB, THSD1, THSD4, THTPA, THUMPD2, THUMPD3-AS1, THYN1, TIAM1, TIAM1-AS1, TIAM2, TICAM1, TICAM2, TICRR, TIFA, TIGAR, TIGD1, TIGD2, TIGD3, TIGD5, TIGD7, TIMCC, TIMELESS, TIMM10B, TIMM13,
TIMM21, TIMM22, TIMM29, TIMM44, TIMM50, TIPARP, TIPE3, TIPIN, TIRAP, TJP1, TJP2, TK2, TLCD1, TLCD3A, TLCD3B, TLE1, TLE1-DT, TLE2, TLE3, TLE4, TLE5, TLK1, TLL1, TLL2, TLN1,
TLN2, TLNRD1, TLR5, TLX3, TM2D2, TM2D3, TM4SF19-AS1, TM6SF1, TM7SF2, TM7SF3, TM9SF1, TM9SF3, TMBIM1, TMBIM6, TMC7, TMCC1, TMCC1-DT, TMCC2, TMCC3, TMCO1, TMCO4, TMED1, TMED2, TMED3, TMED4,
TMED5, TMED7, TMED7-TICAM2, TMED9, TMEFF2, TMEM101, TMEM106B, TMEM106C, TMEM107, TMEM108, TMEM11, TMEM11-DT, TMEM115, TMEM116, TMEM117, TMEM120B, TMEM121, TMEM123, TMEM123-DT, TMEM127, TMEM129, TMEM130, TMEM131, TMEM131L, TMEM132A,
TMEM132B, TMEM132E, TMEM132E-DT, TMEM134, TMEM135, TMEM143, TMEM145, TMEM147, TMEM147-AS1, TMEM14B, TMEM14B-DT, TMEM14C, TMEM150A, TMEM151A, TMEM154, TMEM158, TMEM161A, TMEM164, TMEM165, TMEM168, TMEM17, TMEM170A, TMEM171, TMEM175, TMEM177,
TMEM178B, TMEM179, TMEM179B, TMEM18, TMEM18-DT, TMEM182, TMEM183A, TMEM184B, TMEM185A, TMEM185B, TMEM187, TMEM191A, TMEM191B, TMEM198B, TMEM200A, TMEM200B, TMEM200C, TMEM201, TMEM203, TMEM214, TMEM219, TMEM221, TMEM222, TMEM230, TMEM231,
TMEM237, TMEM243, TMEM245, TMEM248, TMEM25, TMEM250, TMEM254, TMEM255B, TMEM256, TMEM258, TMEM259, TMEM263, TMEM263-DT, TMEM266, TMEM268, TMEM38A, TMEM38B, TMEM39A, TMEM39B, TMEM41A, TMEM41B, TMEM42, TMEM43, TMEM44, TMEM47,
TMEM50A, TMEM50B, TMEM51, TMEM51-AS1, TMEM54, TMEM59, TMEM59L, TMEM60, TMEM62, TMEM63A, TMEM63B, TMEM64, TMEM65, TMEM68, TMEM70, TMEM74, TMEM74B, TMEM80, TMEM9, TMEM97, TMEM98, TMOD1, TMOD2, TMOD3, TMPO,
TMPO-AS1, TMPPE, TMSB10, TMTC1, TMTC2, TMUB1, TMX3, TNC, TNFAIP1, TNFAIP3, TNFAIP8, TNFRSF10B, TNFRSF10B-AS1, TNFRSF10D, TNFRSF11A, TNFRSF19, TNFSF12, TNFSF12-TNFSF13, TNIK, TNIP1, TNIP2, TNK2, TNKS2-DT, TNPO1, TNPO2,
TNRC18, TNRC6B, TNRC6C, TNS2-AS1, TNS3, TOB1, TOB1-AS1, TOB2, TOE1, TOLLIP, TOLLIP-DT, TOM1L1, TOMM20, TOMM22, TOMM34, TOMM6, TOMM70, TONSL, TOP2B, TOP3A, TOP6BL, TOR1A, TOR1AIP1, TOR1B, TOR2A,
TOR3A, TOX, TOX-DT, TOX2, TOX3, TP53BP1, TP53BP2, TP53I11, TP53I13, TP53INP1, TP53INP2, TP53TG1, TP53TG5, TP73, TPD52, TPD52L1, TPD52L2, TPGS2, TPI1, TPK1, TPM1, TPM4, TPMT, TPP2, TPPP,
TPRA1, TPRN, TPST1, TPST2, TPT1, TRABD, TRABD-AS1, TRABD2B, TRADD, TRAF2, TRAF3, TRAF3IP2-AS1, TRAF4, TRAF5, TRAF6, TRAF7, TRAIP, TRAK1, TRAK2, TRAM1, TRAM2, TRAM2-AS1, TRAP1, TRAPPC1, TRAPPC10,
TRAPPC11, TRAPPC12, TRAPPC14, TRAPPC2B, TRAPPC2L, TRAPPC3, TRAPPC5, TRAPPC9, TRCR1, TRDMT1, TRERF1, TRIAP1, TRIB1, TRIB2, TRIB3, TRIDDENT, TRIM11, TRIM13, TRIM14, TRIM24, TRIM25, TRIM26, TRIM27, TRIM28, TRIM3,
TRIM33, TRIM35, TRIM36, TRIM37, TRIM39, TRIM4, TRIM44, TRIM45, TRIM47, TRIM52, TRIM59, TRIM59-IFT80, TRIM65, TRIM67, TRIM7, TRIM71, TRIM8, TRIM9, TRIO, TRIOBP, TRIP12, TRIP13, TRIR, TRMT1, TRMT11,
TRMT112, TRMT2A, TRMT61A, TRMT61B, TRMT9B, TRMU, TRNAU1AP, TRNP1, TRNT1, TROAP, TRPA1, TRPC1, TRPC3, TRPC4AP, TRPM6, TRPM7, TRPS1, TRRAP, TRUB1, TRUB2, TSACC, TSC2, TSC22D1, TSC22D1-AS1, TSC22D3,
TSEN15, TSEN2, TSEN34, TSEN54, TSFM, TSG101, TSGA10, TSHZ1, TSHZ2, TSHZ3, TSKU, TSKU-AS1, TSLIG1, TSLIG3C, TSN, TSNARE1, TSNAX, TSNAX-DISC1, TSNAX-DT, TSPAN10, TSPAN11, TSPAN12, TSPAN14, TSPAN15, TSPAN18,
TSPAN3, TSPAN31, TSPAN33, TSPAN4, TSPAN5, TSPAN7, TSPAN9, TSR1, TSR3, TSSC4, TST, TSTD2, TSTD3, TTBK1, TTC12, TTC12-DT, TTC19, TTC28, TTC28-AS1, TTC3, TTC33, TTC36-AS1, TTC38, TTC39A, TTC39C,
TTC6, TTC7A, TTC9-DT, TTC9B, TTC9C, TTF2, TTL, TTLL11, TTLL12, TTLL3, TTLL4, TTLL6, TTLL7, TTPA, TTPAL, TTYH2, TTYH3, TUB, TUBA1B, TUBA1C, TUBA8, TUBB, TUBB2A, TUBB2B, TUBB3,
TUBB4A, TUBB6, TUBD1, TUBG1, TUBG2, TUBGCP2, TUBGCP3, TUBGCP5, TUBGCP6, TUFM, TUFT1, TULP3, TULP4, TUNAR, TUSC3, TUT4, TUT7, TWF1, TWF2, TWF2-DT, TWIST1, TWSG1, TWSG1-DT, TXLNA, TXLNB,
TXN, TXNDC11, TXNDC12, TXNDC15, TXNDC16, TXNDC17, TXNDC5, TXNDC9, TXNL4A, TXNRD1, TYK2, TYMS, TYRO3, TZMP1, U2AF1L4, U2AF2, U2SURP, UACA, UAP1, UAP1L1, UBA2, UBA6, UBA6-DT, UBAC1, UBAC2,
UBAC2-AS1, UBALD1, UBAP2L, UBB, UBC, UBE2B, UBE2D1, UBE2D2, UBE2D3, UBE2D4, UBE2E1, UBE2E2, UBE2E2-DT, UBE2E3, UBE2F, UBE2F-SCLY, UBE2G1, UBE2G2, UBE2H, UBE2I, UBE2J1, UBE2J2, UBE2K, UBE2L5, UBE2L6,
UBE2M, UBE2N, UBE2O, UBE2Q1, UBE2Q2, UBE2Q2P1, UBE2Q2P13, UBE2QL1, UBE2R2, UBE2S, UBE2T, UBE2V1, UBE2V2, UBE2Z, UBE3A, UBE3C, UBE3D, UBE4B, UBL3, UBL4A, UBL7, UBL7-DT, UBN1, UBP1, UBQLN1,
UBQLN1-AS1, UBR4, UBR5, UBR7, UBTD1, UBTF, UBXN1, UBXN2A, UBXN2B, UBXN4, UBXN7, UCHL1-DT, UCHL3, UCHL5, UCK1, UCKL1, UCP2, UFD1-AS1, UFL1, UFSP1, UFSP2, UGCG, UGDH, UGDH-AS1, UGGT2,
UGT8, UHRF1, UHRF2, UIMC1, ULBP1, ULBP2, ULK2, ULK3, ULK4, UNC45A, UNC50, UNC5A, UNC5B, UNC5C, UNC79, UNC93B1, UNK, UNKL, UPF1, UPP2, UQCC1, UQCC3, UQCC4, UQCC5, UQCC6,
UQCR11, UQCRFS1-DT, UQCRH, URB1, URB2, URGCP, URGCP-MRPS24, URM1, UROS, USB1, USF1, USF2, USF3, USHBP1, USP1, USP10, USP11, USP12, USP13, USP14, USP15, USP18, USP20, USP22, USP24,
USP25, USP28, USP3-AS1, USP31, USP32, USP33, USP34, USP34-DT, USP36, USP37, USP39, USP4, USP42, USP43, USP44, USP45, USP46, USP46-DT, USP48, USP49, USP6NL, USP6NL-AS1, USP7, USP9X, USPL1,
UST, UTP14A, UTP23, UTP3, UTP4, UTRN, UTS2B, UVSSA, VAMP1, VAMP2, VAMP4, VANGL1, VANGL2, VAPA, VAPB, VARS1, VARS2, VASH1, VASH2, VASN, VASP, VAT1, VAV3, VAX1, VAX2,
VCF1, VCP, VCPKMT, VDAC1, VDAC2, VDAC3, VEGFA, VEGFC, VEPH1, VEZF1, VEZT, VGF, VGLL2, VGLL3, VGLL4, VHL, VIM, VIM-AS1, VIPR2, VKORC1, VKORC1L1, VLDLR, VLDLR-AS1, VMA21, VMA22,
VMAC, VOPP1, VPS13A, VPS13C, VPS13D, VPS26A, VPS26B, VPS26C, VPS28, VPS29, VPS35, VPS36, VPS37A, VPS37C, VPS4A, VPS4B, VPS53, VPS54, VPS8, VRK1, VRK3, VSIG10, VSIG10L, VSIR, VSNL1,
VSTM2A, VSTM2B, VSTM2B-DT, VSTM4, VTA1, VTI1B, VTN, VWA1, VWA3B, VWA5B2, VWA8, VWA8-AS1, VWDE, WAC, WAPL, WAPL-DT, WASF1, WASF2, WASF3, WASHC4, WASL, WASL-DT, WBP1, WBP4, WDCP,
WDFY1, WDFY3, WDFY3-AS2, WDHD1, WDR1, WDR12, WDR17, WDR18, WDR20, WDR26, WDR27, WDR31, WDR33, WDR37, WDR38, WDR41, WDR43, WDR45, WDR45B, WDR47, WDR5, WDR53, WDR54, WDR59, WDR6,
WDR62, WDR70, WDR73, WDR81, WDR82, WDR87, WDR89, WDR90, WDR91, WDSUB1, WDTC1, WEE1, WEE2-AS1, WFDC3, WHR1, WIPF1, WIPF3, WIPI2, WIZ, WLS, WNK1, WNK2, WNK3, WNT10A, WNT10B,
WNT11, WNT2, WNT2B, WNT3A, WNT4, WNT5A, WNT5A-AS1, WNT5B, WNT6, WNT7A, WNT7B, WNT9A, WNT9B, WRAP73, WRN, WRNIP1, WSB2, WSCD1, WSCD2, WTAP, WTIP, WWC1, WWC2, WWP1, WWP2,
WWTR1, WWTR1-AS1, XBP1, XK, XKR4, XKR5, XKR6, XPA, XPC, XPNPEP1, XPNPEP3, XPO1, XPO4, XPO5, XPO6, XPO7, XPOT, XRCC1, XRCC2, XRCC3, XRCC5, XRN2, XXYLT1, XYLB, XYLT1,
XYLT2, YAE1, YAE1-DT, YAF2, YAP1, YAP1-DT, YARS1, YBEY, YBX1, YBX3, YDJC, YEATS4, YES1, YIF1A, YIF1B, YIPF2, YIPF7, YJU2B, YKT6, YLPM1, YME1L1, YPEL1, YPEL2, YPEL3, YPEL3-DT,
YPEL5, YRDC, YTHDC2, YTHDF2, YWHAE, YWHAG, YWHAH, YWHAQ, YWHAZ, YY1, YY1AP1, Y_RNA, Z93241.1, Z93930.2, Z94721.1, Z95114.4, Z99572.1, ZAR1L, ZBED1, ZBED3, ZBED3-AS1, ZBED4, ZBTB1, ZBTB10, ZBTB12,
ZBTB14, ZBTB16, ZBTB18, ZBTB20, ZBTB21, ZBTB24, ZBTB25, ZBTB35, ZBTB38, ZBTB39, ZBTB4, ZBTB40, ZBTB41, ZBTB42, ZBTB44, ZBTB44-DT, ZBTB46, ZBTB48, ZBTB7C, ZBTB8B, ZC2HC1C, ZC3H12A, ZC3H14, ZC3H15, ZC3H18,
ZC3H6, ZC3H7A, ZC3H7B, ZC3HAV1, ZCCHC14, ZCCHC2, ZCCHC24, ZCCHC7, ZCCHC8, ZCRB1, ZCWPW1, ZCWPW2, ZDHHC12, ZDHHC14, ZDHHC17, ZDHHC18, ZDHHC2, ZDHHC21, ZDHHC22, ZDHHC23, ZDHHC24, ZDHHC3, ZDHHC4, ZDHHC5, ZDHHC8,
ZDHHC8BP, ZDHHC9, ZEB2, ZFAND2A, ZFAND2A-DT, ZFAND2B, ZFAND3, ZFAND3-DT, ZFAND4, ZFAND5, ZFAND6, ZFAS1, ZFAT, ZFHX2, ZFHX3, ZFHX4, ZFP1, ZFP14, ZFP28, ZFP28-DT, ZFP30, ZFP36, ZFP36L1, ZFP36L2, ZFP62,
ZFP69, ZFP69B, ZFP82, ZFP90, ZFP91, ZFPL1, ZFPM2, ZFR, ZFTA, ZFTRAF1, ZFX, ZFX-AS1, ZFYVE1, ZFYVE21, ZFYVE28, ZFYVE9, ZGPAT, ZGRF1, ZHX1, ZHX1-C8orf76, ZHX2, ZHX3, ZIC2, ZKSCAN2, ZKSCAN2-DT,
ZKSCAN8, ZMAT1, ZMAT3, ZMIZ1, ZMIZ1-AS1, ZMIZ2, ZMPSTE24, ZMYM2, ZMYM3, ZMYM4, ZMYM5, ZMYND11, ZMYND12, ZMYND15, ZNF10, ZNF114, ZNF12, ZNF133, ZNF143, ZNF143-AS1, ZNF146, ZNF169, ZNF174, ZNF18, ZNF181,
ZNF184, ZNF185, ZNF189, ZNF213-AS1, ZNF214, ZNF217, ZNF219, ZNF221, ZNF224, ZNF229, ZNF232, ZNF232-AS1, ZNF233, ZNF234, ZNF236, ZNF236-DT, ZNF248, ZNF25-DT, ZNF250, ZNF251, ZNF252P, ZNF252P-AS1, ZNF26, ZNF260, ZNF263,
ZNF274, ZNF276, ZNF277, ZNF280B, ZNF280D, ZNF284, ZNF286A, ZNF286B, ZNF292, ZNF295-AS1, ZNF3, ZNF30, ZNF302, ZNF316, ZNF318, ZNF319, ZNF32, ZNF321P, ZNF324, ZNF324B, ZNF326, ZNF329, ZNF331, ZNF333, ZNF335,
ZNF337, ZNF33A, ZNF34, ZNF341, ZNF341-AS1, ZNF343, ZNF346, ZNF354A, ZNF354B, ZNF354C, ZNF358, ZNF362, ZNF365, ZNF367, ZNF37A, ZNF382, ZNF383, ZNF384, ZNF385A, ZNF394, ZNF395, ZNF397, ZNF398, ZNF407-AS1, ZNF408,
ZNF41, ZNF410, ZNF414, ZNF420, ZNF423, ZNF425, ZNF428, ZNF436, ZNF436-AS1, ZNF438, ZNF443, ZNF445, ZNF446, ZNF449, ZNF45, ZNF451, ZNF460, ZNF460-AS1, ZNF461, ZNF462, ZNF470, ZNF470-DT, ZNF471, ZNF473, ZNF48,
ZNF483, ZNF487, ZNF488, ZNF496, ZNF497, ZNF500, ZNF503, ZNF503-AS2, ZNF511, ZNF511-PRAP1, ZNF513, ZNF514, ZNF516, ZNF516-AS1, ZNF516-DT, ZNF517, ZNF518A, ZNF521, ZNF524, ZNF527, ZNF529, ZNF529-AS1, ZNF540, ZNF544, ZNF546,
ZNF547, ZNF549, ZNF554, ZNF558, ZNF565, ZNF566-AS1, ZNF567, ZNF568, ZNF569, ZNF56P, ZNF57, ZNF570, ZNF571, ZNF573, ZNF574, ZNF575, ZNF576, ZNF580, ZNF581, ZNF582, ZNF582-DT, ZNF583, ZNF584, ZNF585B, ZNF589,
ZNF592, ZNF593, ZNF594, ZNF594-DT, ZNF598, ZNF605, ZNF606, ZNF606-AS1, ZNF607, ZNF609, ZNF614, ZNF618, ZNF623, ZNF628, ZNF638, ZNF639, ZNF644, ZNF646, ZNF652, ZNF652-AS1, ZNF653, ZNF658, ZNF664, ZNF667, ZNF667-AS1,
ZNF668, ZNF672, ZNF687, ZNF688, ZNF691, ZNF691-DT, ZNF692, ZNF692-DT, ZNF696, ZNF697, ZNF70, ZNF703, ZNF704, ZNF706, ZNF71, ZNF710, ZNF711, ZNF721, ZNF736, ZNF74, ZNF740, ZNF746, ZNF747, ZNF747-DT, ZNF75D,
ZNF76, ZNF764, ZNF766, ZNF767P, ZNF768, ZNF77, ZNF770, ZNF771, ZNF774, ZNF775, ZNF778, ZNF778-DT, ZNF780A, ZNF783, ZNF786, ZNF790, ZNF799, ZNF8, ZNF8-ERVK3-1, ZNF800, ZNF804A, ZNF821, ZNF829, ZNF833P, ZNF837,
ZNF84, ZNF84-DT, ZNF843, ZNF850, ZNF850-DT, ZNF852, ZNF853, ZNF860, ZNF865, ZNF879, ZNF891, ZNF892, ZNFX1, ZNHIT2, ZNHIT3, ZNRF1, ZNRF2, ZNRF3, ZP3, ZRSR2, ZSCAN12, ZSCAN18, ZSCAN2, ZSCAN21, ZSCAN32,
ZSCAN9, ZSWIM4, ZSWIM5, ZSWIM7, ZSWIM8, ZSWIM9, ZWINT, ZXDC, ZYG11A, ZYG11B, ZYX, ZZEF1, ZZZ3
